Organism: Homo sapiens
Source: ChEA3 tissue library, upper GI
Content: genes co-expressed with the factor in samples of this tissue

Co-expressed genes (300):
VPS35P1, LDHAP4, RP4-669P10.19, RP11-365D23.2, RPL17P2, ZDHHC20P3, RP11-471J7.1, CTD-2265D6.2, RP11-485M7.1, RP11-1152B5.1, VN1R74P, RP11-681H10.1, ST6GALNAC4P1, FCRLA, RPL7AP4, ABCF2, NUFIP1P1, AC005307.3, RAC1P5, CTD-2339M3.1, RPS26P4, SERBP1P3, RP11-383F6.1, SLC22A31, C13orf42,
AC079807.1, RP11-496H1.1, ZBTB45P2, AL589743.1, KCNJ4, LY6K, MAZ, RP11-98J23.2, RP11-15B24.5, CSAG3, RP11-104G3.2, FKBP4, HCG4P7, RP1-228H13.2, SH3BP1, HNRNPU, CKS1BP3, IL9RP3, BCRP3, NDUFV2P1, SYNJ2BP-COX16, RP11-496I2.5, TMEM61, ZNF410, RIOX1,
PCBP2, E2F4, PHB1P9, CYP27B1, MYLK2, IFNWP19, RP11-77K12.5, ZBTB32, PSPC1P1, NBEAP3, RP11-27I1.4, STRIP1, CSAG1, POLDIP2, RELT, ALG1L9P, GAPDHS, AC093724.2, HCAR3, RPL31P61, GTF2IP14, PDPK2P, FAM91A3P, LA16C-60H5.7, RP11-752G15.4,
AC130709.1, TUBA1C, CPSF1P1, RP11-435F17.3, AC068279.3, MAFA, ULBP2, RBAK-RBAKDN, ULK4P2, RP11-256G5.1, AC093616.4, PRDX1P1, COCH, NLRP3P1, CYP4F2, DUXAP8, TP53TG3D, CDRT15P1, KRT8P46, VPS11, RAB1B, RP11-508N22.9, CSPG4P11, AC243587.1, HMGN2P5,
FBXL19, HNRNPA1P7, SPDYE2B, TUBA3D, RP11-611O2.3, RNF2P1, TTC36, SPTLC1P1, RP3-465N24.5, CYP4F23P, RP11-723O4.3, IGHE, OR2C3, FDPSP7, SAA1, BMS1P3, RP11-262H14.11, RNF186, RP11-274B21.2, CTB-75G16.1, RPS10P14, RP11-495P10.10, ACTG1P10, ZBTB45P1, SKOR1,
HPD, AC012501.3, NBPF7P, CATSPERZ, TRIM17, LRRC37A15P, RP11-346M5.1, LDHAL6B, GPN1, SPDYE18, RP11-73B2.6, CTC-471F3.5, RP11-64D22.5, OS9, FAM91A1, RP11-343C2.9, RP11-55J15.2, AC010547.9, AC027682.1, KRT18P7, SPDYE2, HMGN2P28, CICP16, KCNIP3, CTD-2575K13.6,
OPLAH, MTHFD1P1, CYP19A1, DUXAP9, CDRT15, RP11-50E11.2, XXBAC-BPG181B23.6, TPBGL, RP11-274B21.13, PRSS51, AP002884.2, SAA2-SAA4, PCED1B, RP11-10K17.3, HCG9P5, RPL23AP1, CD101, RP11-404P21.9, CICP4, CACNA1S, ZNF705EP, UBE2L4, MED28P7, EIF4BP2, RP11-192N10.2,
TUBA3E, TSSK2, BMS1P7, VWFP1, AL450992.6, ACTG1P3, RP11-392E22.5, TSSK1B, LILRA3, KCNK4, NUP210P3, ASS1P1, UBE2L2, ENPP7P4, IFITM4P, SAA4, XXBAC-BPG32J3.20, RP11-69H7.2, RP11-84A14.6, CTD-2547E10.6, AC010642.2, WHR1B, RP11-141C7.5, C5orf67, FAM90A12,
RP11-211N8.3, BCR, CYP4F25P, LRRC37A6P, AGAP13P, AC018804.6, GRIFIN, RP11-690I21.3, MAL2, RP11-885B4.2, RP11-403I13.9, PCBP2P1, AQP2, ACOT6, CTD-2285G11.1, PPP1R2P1, RBBP4P2, RP11-618P13.1, AP005242.1, FAM25BP, MT1DP, SIGLEC22P, AC007272.3, AC092573.2, RP5-1065J22.4,
TRBV27, RP11-369J21.13, KRTAP5-2, RP3-511B24.5, RAB40AL, OR5BK1P, ADAM21, RP11-1036E20.7, CLDN34, GPR79P, RP11-702H23.2, OR6E1P, RP11-303G3.6, CYP4A26P, PDZK1P1, RP11-23J9.6, CTD-2313N18.7, TRGV2, TUBB8B, AC096579.13, CH17-478G19.2, TBC1D3B, RP11-15B24.3, RP11-403P17.5, ANTXRL,
RP11-1221G12.2, MRPS6P2, RP11-58C22.1, RP11-96A1.4, IGKJ2, ANTXRLP1, ANKRD20A17P, HHATL, AC003958.1, KRT41P, DPPA2P4, DEFB109B, AC131097.4, RP11-119F19.4, RBMY2BP, GCSHP3, NBPF5P, OOSP1, OR7E28P, CENPN, PGBD4P3, IGKJ1, RP11-106M3.2, OR8T1P, AC114737.3,
BAHD1, HMGN2P36, RP4-669L17.8, RP11-645C24.4, HOXA10, RP11-193F5.4, ST3GAL1P1, LDC1P, GS1-259H13.13, ADORA1, TMSB4XP6, SNX18P26, OR1H1P, AC007389.1, PARP4P3, KRT8P47, MYADML2, KIAA0040, REG3G, OVCA2, BP-2171C21.2, IMPA1P1, TRGV1, HCG22, MYBPC1

Transcription factor: HOXA9 (homeobox A9)
